microRNA set: GO0000775 chromosome centromeric region
Species: Homo sapiens
Database: miEAA, miRWalk GO mature

microRNAs (89):
- hsa-miR-484
- hsa-miR-191-5p
- hsa-miR-1-3p
- hsa-miR-186-5p
- hsa-miR-25-3p
- hsa-miR-181a-5p
- hsa-miR-22-3p
- hsa-miR-1296-5p
- hsa-miR-331-3p
- hsa-miR-21-5p
- hsa-miR-194-5p
- hsa-miR-425-5p
- hsa-miR-328-3p
- hsa-miR-877-3p
- hsa-miR-222-3p
- hsa-miR-128-3p
- hsa-miR-373-3p
- hsa-miR-1229-3p
- hsa-miR-192-5p
- hsa-miR-34a-5p
- hsa-miR-221-3p
- hsa-miR-941
- hsa-miR-1909-5p
- hsa-miR-340-3p
- hsa-miR-542-3p
- hsa-miR-26b-5p
- hsa-miR-29b-3p
- hsa-miR-125b-5p
- hsa-miR-335-5p
- hsa-miR-101-3p
- hsa-miR-1226-3p
- hsa-miR-122-5p
- hsa-miR-31-3p
- hsa-miR-423-3p
- hsa-miR-615-3p
- hsa-miR-93-3p
- hsa-miR-16-5p
- hsa-miR-215-5p
- hsa-miR-421
- hsa-miR-375-3p
- hsa-miR-29a-3p
- hsa-miR-143-3p
- hsa-miR-142-3p
- hsa-miR-148a-3p
- hsa-miR-340-5p
- hsa-miR-182-5p
- hsa-miR-671-5p
- hsa-miR-92a-3p
- hsa-miR-30c-5p
- hsa-miR-149-5p
- hsa-miR-1301-3p
- hsa-miR-769-5p
- hsa-miR-708-5p
- hsa-miR-29c-3p
- hsa-miR-24-3p
- hsa-let-7b-5p
- hsa-miR-7-5p
- hsa-let-7a-5p
- hsa-miR-324-5p
- hsa-miR-590-3p
- hsa-miR-203a-3p
- hsa-miR-9-5p
- hsa-miR-342-3p
- hsa-miR-18a-3p
- hsa-miR-103a-3p
- hsa-miR-17-5p
- hsa-miR-10a-5p
- hsa-miR-155-5p
- hsa-miR-505-3p
- hsa-miR-23b-3p
- hsa-miR-196a-5p
- hsa-miR-744-5p
- hsa-miR-369-5p
- hsa-miR-505-5p
- hsa-miR-30a-5p
- hsa-miR-324-3p
- hsa-miR-197-3p
- hsa-miR-210-3p
- hsa-miR-106a-5p
- hsa-miR-193b-3p
- hsa-miR-361-5p
- hsa-miR-93-5p
- hsa-miR-124-3p
- hsa-miR-148b-3p
- hsa-miR-877-5p
- hsa-let-7e-5p
- hsa-miR-98-5p
- hsa-miR-3131
- hsa-miR-20a-5p
